PMC8157630-12885 2021 8308 MOESM2 ESM.xlsx-Table S2-1 Down-regulated genes-Unnamed 1
Homo sapiens, Enrichr library Rummagene signatures

Study: PMC8157630
Set type: gene sets mined from supplementary tables of open-access papers
Resource: https://rummagene.com/

Labelled down (153):
ABI3BP ACADL ACE ACVRL1 ADARB1 ADGRL2 ADGRL3 ADH1A ADH1B ADH1C ADRA1A AFAP1L1 AGER AKAP12 ANGPT1 ANKRD29 AOC3 AQP4 ARHGAP6 ARHGEF26 ASPA BTNL9 CALCRL CAV1 CAVIN2
CCBE1 CCDC85A CCM2L CCN5 CD300LG CD36 CD93 CDH5 CDO1 CLDN18 CLEC1A CLIC5 COL6A6 CYYR1 DACH1 DPP6 DUOX1 ECSCR EDNRB EMCN EML1 EMP2 EPAS1 ERG FABP4
FAM107A FAT3 FGFR4 FHL1 FHL5 FMO2 FOXF1 FRMD3 GCOM1 GHR GIMAP1 GIMAP8 GNG11 GPC3 GPM6A GPX3 GRIA1 GRK5 GUCY1A2 HBB HBD HEG1 HHIP HSPB6 IGSF10
IL33R ITGA8 JAM2 JCAD KANK3 KCNK3 KCNT2 KL KLF4 LDB2 LIN7A LYVE1 MCEMP1 MFAP4 MME MYCT1 MYZAP NDRG4 NFASC NTNG1 P2RY1 PDE5A PDE8B PDK4 PECAM1
POLR2M PPBP PPP1R14A PTPRB QKI RAMP3 RASIP1 RGCC RHOJ ROBO4 RTKN2 RXFP1 S1PR1 SCARA5 SCN7A SEMA3G SEMA5A SEMA6A SEMA6D SFTPC SGCG SH2D3C SH3GL3 SHANK3 SLC14A1
SLC19A3 SLC5A9 SLC6A4 SLIT2 SMAD6 SMAD9 SOX17 SOX7 SPOCK2 SPTBN1 SSTR1 STARD13 STX11 STXBP6 SVEP1 TBX3 TCF21 TEK TGFBR3 TIE1 TMEM100 TMTC1 TNNC1 TRHDE TTN
VGLL3 VIPR1 VWF
